Transcription factor: TET1 (tet methylcytosine dioxygenase 1)
Species: Homo sapiens
Database: ChEA3 tissue library, colon
Content: genes co-expressed with the factor in samples of this tissue

Co-expressed genes (300):
EHBP1 RAB11FIP2 FAM184A TTN MLLT10 SCAND3P1 TAOK1 STXBP4 ANKRD6 BMS1P22 RP11-33B1.1 CPLANE1 SLC16A6P1 SCN8A SNX18P3 TANC2 GNRHR WDFY3 RP3-354N19.3 ALMS1 PFN1P2 TMEM161B ZNF518A CHML SACS
ZKSCAN8 RP3-472M2.2 PLCB1 LRRC37A17P ZRANB1 RAB40A UBE2Q2P2 TTC21B USP34 CTD-2104P17.1 RP11-1023L17.1 NBPF12 ANKRD26 KIF27 ANKRD18EP CASP8AP2 HYCC1 RIC1 DST FHOD3 SUZ12P1 ALG10 CC2D2A PARGP1 MOSMO
ZMYM4 DYNC2H1 TEAD1 ADAM20 SNX18P2 CLASP1 FAM204A LRRN3 PA2G4P4 RP3-344J20.1 G2E3 ZNF608 LHX4 LRP2BP FREM2 ARHGAP11B NF1 TAS2R12P BLID ANKRD36 WRN ANKRD18A IQCH INVS CREB1
ULK4 TUT4 RP11-726G1.1 MEGF11 PARG ZBTB20 KLRA1P ZNF594 RBM12B ERCC6L2 FRAS1 B3GALT2 PRR4 RP11-317B17.4 ACVR2B ZFP90 NUDT3 CEP170 PRIM2 BPTF RP11-1280N14.3 SLC25A36 MGA MYCBP2 BRAF
DNAH14 MYO9A ANKRD36C GREB1L NLK PAXBP1 CYP19A1 PHIP TMPRSS11D PPM1E STXBP5L CHD6 OSTN EPB41L5 RBM26 TTBK2 RP11-131M6.1 ROCK1 TLK2 ADGRV1 TAS2R14 LCORL MKLN1 ARID2 FAM149B1
COL26A1 AASS DNM1P51 LRRC37BP1 RP1-152L7.5 BRIP1 CSPG4P11 TTLL7 ZDBF2 UBXN7 TULP4 TENM3 ANKRD18DP NECTIN3 GDAP1 RIMS4 EDRF1 PLEKHM3 CHRNB2 RHOXF1P1 LRRC37A6P TAS2R18P SEPTIN14P12 MKRN3 ATRX
MBTD1 N4BP2 ANKRD18CP DCUN1D2 COCH ASB14 NBEAP3 TBC1D19 RIF1 MAP4K5 AMOTL1 ABCC2 PTBP2 ZNF207 BCAS3 CDK14 NBPF20 ZFHX4 RUFY3 BDP1 CEP295 MRPS31P4 AP000866.1 PHF20L1 RNF2P1
PCNX1 DUXAP9 ZNF280C TAC4 POLK PPP1R9A NBPF26 AC159540.14 KIAA1614 MATR3 GTF2IP12 DZIP3 NUTM2B SCML2 RGPD6 ABI2 SLC36A4 ACBD6 ZNF510 ZSCAN20 SOX5 SMG1P1 RTKN2 ERCC4 ZNF969P
TUB ZNF322 UHRF2P1 TASOR2 RBM15 AC003989.4 CDC73 LRRC37A4P HELZ RBM17P2 UHRF2 SMAD5 RP11-1264N5.1 HSPD1P11 RP11-777B9.1 ZFTA KATNAL1 TAS2R30 VPS13A RPL17P17 CPSF6 FBXL13 RARB RP11-18B3.2 IL1RAPL1
HOXC12 ZNF782 WEE2 RPRD1A ZNF711 MTMR9 SASS6 SMG1P6 PCNX4 ATAD5 SPDYE1 MED13L UBR5 ANKRD36B BLTP3B KMT2A SHPRH NEFL ZZZ3 NFAT5 TUNAR ZMYM2 DHX57 DCTN5 GLIPR1L1
RNF169 VDAC1P8 CCDC88A NBEA ZNF772 ACACA BRWD1 ZNF638 RANBP17 AP004290.1 FSTL5 TATDN1P1 ZP3RP BBX GNPDA2 SLC7A2 PCDH7 SLC35B4 PEX5L OR4F3 CCDC150P1 TRMT44 ZC3H12B TAS2R50 OR51M1
TAS2R31 HMGA2 OBI1 CTC-527H23.1 BMS1P1 BMS1P2 AC069063.2 POLHP1 GRM3 RP11-815J4.6 CPAP OR51K1P OR7A19P CTC-471F3.5 WDR35 CDH9 SMO OR51I1 OR13K1P ZGRF1 RAB11FIP1P1 TIMM23B OR51A10P AC013410.1 OR51Q1
